lipid droplet formation
Homo sapiens, Harmonizome dataset GO Biological Process Annotations 2025

Link: http://amigo.geneontology.org/amigo/term/GO:0140042
Set type: biological process
Association: gene-biological process associations from curated gene annotations
Measurement: association by literature curation

Genes (14):
- CHEK2 (checkpoint kinase 2)
- FITM2 (fat storage inducing transmembrane protein 2)
- MOSPD2 (motile sperm domain containing 2)
- FITM1 (fat storage inducing transmembrane protein 1)
- PISD (phosphatidylserine decarboxylase)
- RNF213 (ring finger protein 213)
- BSCL2 (BSCL2 lipid droplet biogenesis associated, seipin)
- CDS2 (CDP-diacylglycerol synthase 2)
- LDAF1 (lipid droplet assembly factor 1)
- AUP1 (AUP1 lipid droplet regulating VLDL assembly factor)
- PLA2G4C (phospholipase A2 group IVC)
- SQLE (squalene epoxidase)
- SMIM22 (small integral membrane protein 22)
- ZFYVE1 (zinc finger FYVE-type containing 1)
